Organism: Mus musculus (genes given as human orthologs)
Source: Harmonizome dataset Allen Brain Atlas Adult Mouse Brain Tissue Gene Expression Profiles
Set type: tissue
Association: gene-tissue associations by differential expression of gene across tissues
Measurement: gene expression by in situ hybridization

High expression (948):
AKAP13 DDX17 CDHR1 PSME4 NMB SCYL2 GCNT1 KANK3 GRIP2 NAV1 ADCY8 LRRC55 JAM2 PCDH10 APOLD1 EOMES HYCC1 FAM20C NTN4 KIAA0513 LGR6 CTBP2 OPHN1 TXNRD3 CACNG7
PPP3CC ANKDD1B NPFFR2 ALX3 PRSS36 PPIC LGR5 RHOBTB3 CLDN5 SALL3 KIFC3 EVI5 SYT10 SALL1 FOSB FAM184A CDKN1A DYRK1B GARIN2 VAMP7 FSTL5 PPFIBP1 PCBP3 TSPAN15 FILIP1L
INSYN2A PPM1J OTOP2 MAP3K1 AMPD2 INPP5J FRZB PLEKHA5 ABL2 LAMA3 SCN10A NRSN1 PLEKHA1 FGF8 MTOR HEY2 PACSIN2 GDPD4 HOMER2 ITGAV CACNG5 SNX7 CSDC2 CACNA1D ZBTB38
SP8 EEPD1 GPSM1 LNPEP RASA1 FURIN FAM171B RALGAPA2 GNAI3 TH FBLN2 COL24A1 AGBL5 ANKRD45 TMEM266 TBX6 HEYL APC FYB1 TMCO6 GALNTL6 DISP3 UBA7 CNTROB KLF12
PITPNM3 CCN2 BSDC1 GJD2 ZEB2 SEBOX CCDC88A GRIP1 KIF26B RAP1GAP2 CCL11 MGME1 PHF2 PBX3 SASH1 OR10W1 KIRREL3 DEPTOR SEC24C AMIGO1 IPO13 GAREM1 TMEM35A XPNPEP1 MED26
OGFOD2 GRB2 ITGA6 CARNMT1 CNIH4 PLEKHO1 TMEM106B PLP2 NPR1 ISLR NDNF PNISR FAM135A NRIP3 CLN6 PIK3R1 TTPAL TRPM5 CHML SEMA3C KIF2A PTPRO DGKE SSB CDH4
PURG IST1 TJP1 SYNPR TBX2 LRP4 TNFAIP8 NET1 PYGO1 PCDHB15 FAT3 DMRTC2 CPA6 PPM1E STOX2 SCGN HOXC12 ADIPOQ SLC27A1 KDM6B GNG4 RASA3 SERINC5 CDCP1 RASA2
DCLK2 FAF2 INHBA MITF CDHR5 CCDC33 MAP6D1 KCNB2 ADAMTS19 ZNF608 RAB3B SOX4 GSE1 MEIS2 ARHGEF11 CNPY1 ASIC1 PALM3 CIMAP1C DNMT1 CNRIP1 MPP2 ABCD3 ZDHHC18 CCR3
NPY RASA4 BNIP5 TMEM234 PCDHGA10 SCAMP2 SDR42E1 SYK TM6SF1 NOCT PLPPR5 PRIMPOL EML5 ANKRD34C STRBP HMGN1 LUC7L2 TNPO1 URM1 CEP57L1 C11orf96 LANCL3 PACSIN3 PRSS23 LHFPL6
PSMB11 ST6GALNAC3 SIPA1L1 CDIN1 LRRC1 USP6NL FLVCR2 HNRNPH1 DSCAML1 SP2 KDM5B CAPN6 MACROH2A2 TSHZ1 NCOR2 NRARP EPC1 BRF1 CPNE4 SH3BP4 FKBP15 SEMA3A PTN DLX2 GRIK3
DACT1 CRHR1 IQSEC3 FOS PCDHGA11 TBX21 PEX16 RAB20 ZNRF1 PTPN9 HCN4 HSD17B14 SERPINE2 SRGAP3 TAB1 CAND2 DLGAP1 CHST15 METAP1D SEMA6A STXBP3 PRIM1 FOXF2 UBR3 PENK
SLC12A6 PTEN MBD2 RAMP2 SP3 AKAP8L CASK CCDC134 SERPINI1 GRIA4 FGF12 NRROS FYN RSPO3 CASP2 ART1 CDC42SE1 PPT2 JUP FGD1 DLGAP4 DCHS1 DHX40 SCUBE1 LRCH2
TSACC IQCC ZNF729 KCNAB3 BICRA CD2 PLEKHA2 SRRM4 TMEM52B SLC16A8 SLC25A21 CTDSPL H2BC4 PAX6 PICK1 CHMP2B SEC14L1 RAP1B TRMT9B SEMA6C C1QC PURB DLL1 GID4 TRA2A
OR1Q1 PPP1R3C CDK11A RAB11FIP4 METTL2A DNAJC11 PAPOLG LUC7L3 ZNF143 DCX RSBN1 FRS2 HES5 PHF6 PDE4DIP TRDN CLK4 PRRC2C SQOR TNRC18 STXBP6 YPEL2 LHFPL3 KDM5C ADAMTS9
GRIK5 AMZ1 WNK4 AJAP1 XRCC3 TMOD3 TMA7 OTUD6A NFATC1 LIX1 ANKRD52 HDAC5 NFXL1 PCDHGA9 TLCD3B CLDN7 ROBO2 HMGXB4 OR10P1 ZNF516 RHBDL3 ZNF664 TRH OSR2 AMELY
CSNK1A1 TP53INP2 SHB RRAGD RTL6 TXLNB CYCS CACNA1H IGSF3 TMEM168 KLC1 ZDHHC13 TREM2 ZNF12 NTRK2 SMARCE1 MMD2 QTGAL ZNF775 PEX26 XRCC1 RGR OMP TSN MXD3
ZSWIM9 RTBDN GAPT ANO4 KCNF1 TCERG1L HEG1 NAB1 TSPAN4 OR4D6 YES1 SOST ABCA1 PROK2 MLST8 CSGALNACT1 ZNF462 GAPDH PCDHB8 PLEKHM3 ALK SELENOP EYA3 HHEX EIF4A2
SORCS2 SON MBOAT2 CLCN1 HDAC9 LRP8 SLC9A9 TAFA3 FIRRM MMS19 SOX30 ADAMTS5 SNX24 CTDSP1 ADGRG1 ROM1 HOXD12 SPMIP10 MAPKAPK3 GALNT4 DBX2 MIDN AZIN1 NHERF1 OSBP
KCNJ3 DECR1 ATP1A2 DNAL4 NPAS4 PTGS2 RBM20 TARDBP ASIC4 CDC42SE2 SRSF2 PCDH20 ZNF598 CDK12 LRRC2 CACNB3 TICAM2 ISX TP53BP2 SEMA3G KIF2B ABHD13 CARMIL1 PLXNA3 COL6A1
RAB37 OR11A1 B4GALNT2 MYBL2 IL1RAPL1 INSYN1 PKNOX1 PUM2 VAMP2 SOS2 DLX1 VHL HDAC4 TBC1D22B TMEM229A MMP25 CNTNAP3 AGTRAP CPNE8 NUP107 ZC3H4 KCNA4 XPO5 RAD17 CYP2J2
CACNG2 CHST11 ADRA1A SPHK2 MANSC4 BCLAF3 CDKN1B ATP8B2 CD300A RAPGEF3 RAF1 CHST14 IGLON5 TOP1 MAGEA10 ODAM DOLPP1 IRF2BPL NR4A1 SLCO5A1 CERS6 CIZ1 BACE2 SNAPC4 CELSR3
CLPS INPPL1 ERC2 KCND3 KAT6A RAB3GAP2 LY86 RAI2 ACVR1 RAB5B SIM2 PM20D1 H2AC25 ZSCAN12 ZNF385A TLE2 PLA2G2D EHMT1 TTC28 LCAT ELL3 ABR MAMDC2 GAD1 CNN3
ZNF3 AFG2A TMEM132D PKN2 BTG2 ROBO4 ARFGAP2 CSNK2A1 SYT6 PIWIL2 BMF VSIG4 NUP153 TASOR RSPH6A SHANK2 LGR4 CLIC1 LYPLA1 IRF4 JARID2 TNXB CALHM6 KCNK18 LMCD1
NAV2 TSLIG3B CXXC1 ZNF146 PDE1C KCTD21 ANKS4B REV1 SS18 ANKRD60 MED13 UNK SLC2A12 SLC1A3 PLA2G2E DHX32 GLDC KLHL30 RNF181 KCNH3 CHD3 TMEM139 LMNB2 NAB2 NPVF
CEBPE DOCK10 EHD2 BRCC3 DENND2B MFSD11 PLCXD2 SLCO1B3 COL9A2 HEATR5B CELF2 SLC4A4 NUP93 ABAT ZFP91 ARRB1 SH3BGRL2 AIG1 REV3L DRAP1 HOXA10 KNG1 CBLL1 HMBOX1 PSORS1C2
SLX9 BPTF SARM1 SORCS3 KMT2C ADGRB1 PTGR1 ZMIZ2 PRUNE2 WIZ DERL3 TBX3 DLGAP2 NHERF4 SACK1B PRSS57 OXSM NXPH1 WLS GPRC5B PEX5 CIC PATL1 TXNL4B SH3RF1
FASTKD3 KDM6A NEUROD2 CDH20 PAN3 DUSP14 WNT7A FN1 RPTOR PFKFB2 RELN MAP3K10 HOXC13 PID1 HTRA1 PROKR2 ARF5 RAPGEFL1 EID2B IFIT2 GRXCR2 CS IGFBP5 NUP98 ZBTB12
FOXN4 DNAH11 CALB2 TXNDC16 XYLB GREM1 UBAC1 TMEM169 PRMT2IP ZBTB7C THSD7B GRIA2 ARID3B TCP11L2 KCTD12 CHERP RGCC GP1BA PLA2G4B DIO2 VPS9D1 SYBU ZBTB40 TUBGCP4 ZKSCAN3
FMN2 GUCY1A1 TIMP2 PDE5A ADCYAP1R1 TRIM24 ZNF583 ZNF276 ANKRD23 LOC102288414 GYPC FMOD POGK SMARCD1 MNT HCAR2 SNTG2 CXADR FZD5 BARD1 ISY1-RAB43 RASL11B PLCG1 STK38 NUDT16
PTPRZ1 ITFG2 LY6G6C UBE2E3 GABRB2 GARIN5B LACC1 CXorf66 DDX6 FAM163B SWSAP1 KLF3 CCSAP C1QA ID3 CDC42EP3 ALG8 TEX46 PPP4R1 SLC30A10 HBP1 VSIG2 KMO SEMA3E PLA2G3
MYOD1 RHOBTB2 DUSP9 PTPN13 MCPH1 RPS6KB2 SLC25A40 MBD6 GSAP GPR61 SNAI1 SEMA3F CBY1 SLC25A19 STOM CFAP69 ACVR2B VTN ZNF688 RAB11FIP3 MYORG MARVELD1 NELL1 MTMR1 KCND1
TEX38 RRH WBP1 ZCCHC8 NCOA2 ARHGEF12 CAMK1 VIPR2 ZFP36L2 C1orf159 NEIL1 PRRG2 CHD1 MPEG1 TIPE2 H1-0 HTRA3 SSC5D POLD3 RPP25L GMNC TMEM243 FRYL CDK2AP2 RGSL1
A4GNT KITLG UTP18 TMEM120A BCL6B RASD2 IBTK IFT140 UBP1 FBXL14 ATP11C C1orf198 DENND5B GABRB3 CAMSAP2 LY6G5C FKBP5 PSCA PRCC TNIP3 MED23 DLG2 SMAP1 PEX11A ZHX2
ERVFRD-1 CSN2 APOL6 CRKL C5orf34 PRDM16 OR1L8 PLA2G5 CD37 ZBTB45 B3GALT1 AP3S1 PLSCR4 SV2A SESTD1 PNRC2 CDCA8 INSM2 SEC14L2 ITM2A MAML3 COX15 ZNF385B FABP12 TMEM100
BTG1 PTX4 TMEM40 BEST2 CD68 NOTCH2 LDB1 NWD1 OCLN GJD4 CEP120 FOSL2 OXSR1 GDF6 ZMYM4 ZNF518B VEGFA SERTAD4 VPS37D RYBP PADI3 DLX6 PRSS45P PHF3 FAM124A
BATF2 PMM2 CTBS CARD6 CITED2 STARD5 PPFIA1 COMMD7 ACSBG1 TET1 PCDHA7 GPHN MORC2 CIRBP PCED1A NR1I2 ZKSCAN5 GLIPR1L2 PCDHA10 PCGF2 STK40 C11orf65 UBAP2 EPAS1 DVL2
TSPAN9 SEMA3D ACKR2 INTS6 RADIL STK32B LOC646862 AHSG SNX20 MRGPRG NXNL2 SRSF9 TEX2 MPHOSPH9 NOS2 APOOL IMPDH1 DPP3 CMIP TAF15 MKNK2 NTN3 CYB5D2 SLC30A2 AKR1C3
DNM3 GUSB NIPBL RNF223 MON1B PCDHGA8 RPRD1B UBE2D1 PGM2 CHST4 ATP2B1 CMKLR1 TENT4B UBN1 YPEL4 MRPS25 PI16 TSSK4 FOXF1 ZNF512B SMOC1 HDDC3 HNRNPR

Low expression (639):
CEACAM1 NPAS3 IL12A NRF1 PRPF4 HTR1B BST1 CUTC SLC6A18 FBXL18 TEKT4 PKIB SMPDL3B CER1 CYS1 C14orf39 AURKA FRMD5 VCAM1 APBB1IP AGRN SUMO3 ATPSCKMT GAL3ST3 EPHB2
GPRIN3 CERS3 ACSM5 EPHA8 RAMP3 PTPRCAP DHRS1 SLC71A1 TERF2IP GTF2H4 MIB2 CEP57 UBFD1 KDELR2 RNASE11 MPHOSPH6 PLSCR3 CHP1 MAPK9 IL10RA RRAGB ACTR3 FAM135B SSBP3 MAP4K2
QNG1 CHRNA1 HPCA WNT9A NR1H4 SHCBP1L GMPPA AFF3 ELK1 TRIM3 GOSR1 TELO2 ROCK2 ECEL1 CHRNA4 TAAR9 BCAM PGLYRP1 EPHB4 RPH3A KPNA3 RAB6B NPAS1 ADAMTS3 PSMB1
TESMIN ALG6 MMAA TAAR5 MEGF8 DOP1B ZCWPW2 EML1 NINJ1 FADS3 CDH7 ADGRG6 AKIRIN1 SRP54 SPOCK1 BIVM SIAE EDF1 AKAP6 TRIM32 PBLD SSTR1 UGT3A1 APOBR LYPD6
TMPRSS15 E2F3 CMTM4 RTP4 CFAP20 DVL1 RPL26 ANKRD44 SLC35H1 OPRK1 FLOT2 IGFALS POLG2 SLC30A7 SSR1 KLHL26 SGTB AKR1E2 NRL MRPL35 RGS2 TMED1 CPT1C TIMM8B LAMP3
G3BP2 INTS3 KREMEN2 ENGASE CDC5L CLDN23 CR1L FAM3B CYB5A LDAH TBATA TOR1AIP2 DCST1 OR2T1 FDX1 USP33 HSPB8 TEKT3 COG7 MANBA PPID HSPD1 GUK1 TPRG1L LGALS1
CYB5R1 CCDC136 ACKR3 KIFC2 OGFOD1 SLC24A1 NGFR TRPV6 MRPL20 TDRP GMFB RGN AGTPBP1 GSK3B DAD1 CORIN NAE1 STK17B ANGPT4 RPS6 ENDOD1 FECH HMX3 SMARCA2 NIT2
NDUFS8 OLA1 PHAF1 ACSL1 GABBR2 DNAJC25 QTRT2 PTPN5 LOC100129361 STAT5A PDCL3 PRXL2B HERC2 PRKAG2 HSPBP1 SIX5 ZNF616 OVCH2 PTPN18 TAPT1 TMEM67 MIA ETFA RBMS3 AKR7A2
SLC17A4 DAB2IP TACR1 LOC101928761 RPL6 NCAPH2 SRI BATF MARCHF5 ASPG CTTN SST CFL2 MCAM BNIPL APMAP TNFAIP3 MPP1 COX7A2L C4orf50 PGM2L1 PDLIM1 NDUFA12 ZNF524 SUMO1
WWOX MAP2K3 RAB9B SUCLA2 SLIT2 MFSD1 NDUFA2 ME1 CRACR2A SATB1 RANBP1 PAFAH1B1 RFTN2 BLOC1S6 TAF1A DUSP26 RGS18 WSB2 SAMD11 GPR176 ALDH18A1 CHID1 LTN1 ADAM15 BEND6
KCNJ13 TAGLN3 GNPNAT1 MCAT CABP7 MAP3K5 NUDCD3 FAM120B XPO7 PKHD1 ENTR1 SLC6A15 B4GALT3 RLN3 ABCA3 VPS41 PON3 ADNP2 PHYHIP EPHB6 SEPTIN10 TRAIP PDK3 ELOVL7 EPHA1
MKLN1 SLC39A11 BCAP31 CUL4A NDUFV2 GJD3 BMAL1 JAG1 ATP5IF1 ACY1 ARL1 ZNF189 MFAP5 RP9 POC1B RNF130 AFP RPS24 RCHY1 PTTG1 NMNAT2 EVPL HDX MAEA DDX52
HMOX2 ZP2 TMEM72 USP20 CCDC68 CDC16 ARRDC3 GRK5 POT1 SMIM5 FANCI DNAJA3 PDCD6IP SEMA4F GRM3 TNC BOD1L1 UCP1 GALNT9 MRPL37 WIPF2 TOMM34 CEACAM20 GGN CTPS1
MPC1 STIM1 EIF4G3 B4GALNT3 SEC61G RETSAT LPL ADAM9 PPFIBP2 NSG1 CABYR PSTPIP2 EFNA1 HDAC8 OR4D5 RNASEH2C MSMO1 COLGALT1 FNDC4 PPWD1 HIGD1C TSPAN6 MAGEL2 POGLUT1 DDX19B
SCN4B MAPK8IP1 CEP250 MIS18BP1 RGS16 GDPD2 PEMT ARAP1 LAPTM5 PPAT ZDHHC1 DTNB ADGRL3 COMMD8 LRP1 HSH2D TFPT OSBPL1A LMTK3 SLC1A6 MBNL1 ABHD14B SLC36A4 NDUFB2 CHCHD4
CEP55 ADGRG7 MAP3K8 TOX GTF2B ANLN BBS10 CNR1 GNG13 TAS1R1 STOML2 DUSP29 RPS4Y1 SULF1 XPNPEP2 CNN1 EPPK1 OPRL1 DYNC1LI2 KLC2 ATP8A2 NIPA1 TRAPPC3L TMEFF1 KHDRBS3
CD99L2 USP14 DKK2 RHBDD2 CYP26B1 PAQR7 HECW1 VDAC3 YWHAB NDUFB8 CYRIB MOB3A GBP3 SULT4A1 KAZN TXNDC8 INIP SPACA7 KLRG1 KLHDC10 BAX AGPAT2 MAPK8IP2 EIF3G ADGRL2
HGSNAT CYFIP2 CAB39L B4GALT6 ATMIN SPAG5 SDR39U1 TRAPPC12 SLC35F3 CFAP70 LTB4R CST6 NOP56 LRRC75B CAPRIN2 SPINT1 CCDC25 LEPROTL1 CHD2 RNF170 E2F6 ZNF354B GJB3 VPS13C TFR2
DPYSL4 SYT2 SKP1 VAPB CHIT1 RPL27A NFX1 IGFBP3 LHX1 TMX2 FAM110C ASL ZNF18 NCKIPSD SSH3 OMG DRC2 SMAP2 GRP SPRYD3 FH CACNA1B PSMC2 UNC5A MYL2
NPB CCDC39 MAFK CCL4 SIN3B TM2D3 RGS3 ITFG1 ALS2 MPC2 ABRACL DIPK1B FZR1 KCTD10 KATNA1 RPS10 SGK1 IER3 MFSD6 BIRC2 MAD1L1 NDFIP2 CAMK1G ATG4B BPHL
HSPH1 KISS1R TRAPPC6B ELF4 H2AZ1 USP9X MYCBP2 INO80D RNF112 KAT14 GNG2 KLF6 OTP GYS2 PDE9A DIP2A IDS PUM3 RPS8 ANKRD24 PALMD NCALD MYO5A ADAM23 SFN
NEURL1 CRB2 NPDC1 DGCR2 CMPK2 GRAMD1A RALBP1 BMPER ACAD9 HGH1 MMRN2 KLF7 ZNF706 SPINT2 C19orf18 EPHA7 ZDBF2 NEFL KNDC1 EIF2B1 FLNB KIF22 P4HTM NCKAP1 NOP58
CMA1 ADAP2 ST8SIA3 SIRAL2 CPEB2 PPM1G MAP3K12 SUCLG1 POLR2F SEPTIN7 DCAF6 WASHC3 C1orf216 UCHL1 STMN4 SLC25A41 MRPS34 HAX1 POU5F2 ZFTRAF1 SLC26A1 COL8A1 TLX1 PROX1 PSMA6
TMC6 SLC25A33 NEU4 UIMC1 KCNS3 MSGN1 GLYR1 TSGA13 RPS23 PPP1R3A EPHB1 LRRC47 LSS PGF RPL10 RPS20 HP TOMM70 ARMC6 USP25 MYDGF ADAMTSL4 PGLYRP3 TTC27 WWC1
DONSON FEZ2 BLOC1S5 NOL12 UBXN10 MYADM CHL1 PRC1 ACOT13 CFAP43 GNAO1 SOSTDC1 MMGT1 PSEN1 ECE2 PQBP1 MMUT UHMK1 DDT ESD TRABD PNMA5 CHN1 UBQLN1 PLAC8L1
PTCHD3 THPO ATP5MF AGRP INTS9 KLRD1 PTGES3 GATAD1 DDX42 SNRNP25 SIX3 TIMM10 PTPMT1 CSRP1

Set: Main olfactory bulb, outer plexiform layer
